Organism: Homo sapiens
Source: Harmonizome dataset PFOCR Pathway Figure Associations 2023
Set type: pathway

Genes (9):
IRF3, MAVS, IRF7, IRAK4, TLR7, IFNE, PDC, TLR2, TLR1

Gene set: PMC2752847__F1
Type I interferon production by dendritic cells in host defense (Pathway Figure Optical Character Recognition, )
Study: PMC2752847
Link: https://pfocr.wikipathways.org/figures/PMC2752847__F1.html
